# ascospore formation

Organism: Schizosaccharomyces pombe
Source: Gene Ontology annotations
Aspect: biological process
Evidence codes: IEA electronic annotation; IGI genetic interaction; IMP mutant phenotype; ISO sequence orthology; TAS traceable author statement

The process in which cells that are products of meiosis acquire the specialized features of ascospores. Ascospores are generally found in clusters of four or eight spores within a single mother cell, the ascus, and are characteristic of the ascomycete fungi (phylum Ascomycota).

Genes annotated directly (9):
- cam1 (calmodulin): involved in, IMP PMID:2690071
- cam2 (myosin I light chain Cam2): involved in, IMP PMID:17202724
- mde3 (serine/threonine protein kinase Mde3): involved in, IGI with pit1 PMID:10747048; IEA
- mug65 (spore wall assembly protein): involved in, ISO
- ntp1 (alpha,alpha-trehalase Ntp1): involved in, IMP PMID:11094289
- pit1 (serine/threonine protein kinase Pit1): involved in, IMP PMID:10747048; IEA
- spo13 (protein Spo13): involved in, IMP PMID:18367542
- spo2 (protein Spo2): involved in, IMP PMID:18367542
- tps1 (alpha,alpha-trehalose-phosphate synthase (UDP-forming)): involved in, TAS PMID:10223994

Further genes annotated to more specific terms (40):
aah3, bgs2, cda1, chs1, dms1, gas4, hse1, isp3, mde10, meu10, meu14, mok12, mok13, mok14, mug27, mug56, npg1, pik3, psy1, rgf2, sar1, sec2, sec8, sec9, spn2,
spn5, spn6, spn7, spo14, spo15, spo20, spo3, spo7, sst4, syb1, vps1301, vps17, vps5, ypt2, ypt3

Identifier: GO:0030437
Synonyms: ascospore biosynthesis
Parent terms: is a reproductive process in single-celled organism; is a sexual sporulation resulting in formation of a cellular spore; is a cell development; is a meiotic cell cycle process
Child terms with annotated genes: ascospore-type prospore assembly (33); ascospore wall biogenesis (12)
